# pectoral fin motor nerve 2

Organism: Danio rerio
Source: ZFIN single-gene phenotypes, by affected structure or process
Aspect: zebrafish anatomy

Pectoral fin motor nerve that enters the fin from the dorsal side of the fin caudal of nerve 1 and rostral of all other motor nerves and innervates the dorsal side of the pectoral fin.

Genes whose perturbation gives this phenotype (1):
- foxc1a (forkhead box C1a): (motor neuron axon guidance process quality) foxc1a<p162/p162>; ml2Tg ZDB-PUB-150212-4; (axon terminus mislocalised) foxc1a<p162/p162>; ml2Tg ZDB-PUB-150212-4; (axon defasciculated) foxc1a<p162/p162>; ml2Tg ZDB-PUB-150212-4

Identifier: ZFA:0005440
Parent terms: is a pectoral fin motor nerve
